Organism: Homo sapiens
Source: miEAA, miRBase Family precursor

microRNAs (2):
- hsa-mir-27a
- hsa-mir-27b

microRNA set: mir-27
